Organism: Homo sapiens
Source: TFLink, small- and large-scale evidence

Targets (64):
EME1 ETFB TNPO3 PLBD1 PPP1R13L HINT2 POLR1G NEK8 ZNF358 HDGF RPL4 TFPT KATNB1 ANKIB1 CCDC28A-AS1 PSMA5 FAM222B TEAD4 PFDN1 EEF1G HSPA4 BCAS2 RNF186 RPL27A ZNF484
IFRD1 COPS2 CHCHD5 TMEM209 USE1 CSDE1 PRPF31 UBE2N CFL1 SCAMP5 ZNF441 EMC4 WDR83OS TNFSF9 ZNF581 EHD4 KBTBD2 CCDC28A SNAPC5 CNOT4 KRIT1 CEP44 ZNF384 ZNF580 WDR83
ZWILCH MUS81 PRCC TLCD1 PPOX MRPL27 ERAL1 ERCC1 TSPAN31 GALK2 HAX1 TSEN2 RNASEL TSLIG2

Transcription factor: RAX2 (retina and anterior neural fold homeobox 2)
